Organism: Homo sapiens
Source: DisGeNET, all sources
Class: Disease or Syndrome

Score below 0.1, mostly text-mined (10):
- GPT (glutamic--pyruvic transaminase)
- CTLA4 (cytotoxic T-lymphocyte associated protein 4)
- DPP4 (dipeptidyl peptidase 4)
- EXT1 (exostosin glycosyltransferase 1)
- F2 (coagulation factor II, thrombin)
- GZMB (granzyme B)
- CXCL10 (C-X-C motif chemokine ligand 10)
- NCAM1 (neural cell adhesion molecule 1)
- TNF (tumor necrosis factor)
- SEPSECS (Sep (O-phosphoserine) tRNA:Sec (selenocysteine) tRNA synthase)

Disease: Acute type A viral hepatitis
UMLS: C0276434
